# cysteine-type endopeptidase regulator activity involved in apoptotic process

Organism: Homo sapiens
Source: miEAA, miRPathDB GO Molecular function mature

microRNAs (1):
- hsa-miR-34a-5p
